KASUMI2 HAEMATOPOIETIC AND LYMPHOID TISSUE
Homo sapiens, Enrichr library Cancer Cell Line Encyclopedia

Set type: genes highly expressed in a cancer cell line relative to other lines
Resource: https://portals.broadinstitute.org/ccle/home

Genes (250):
AKAP7, LAIR1, DDX54, LOC100128993, CLECL1, ADCY5, RASAL1, ADTRP, LCN8, MYRIP, CIAO3, RORB, MAPKAPK2, LOC100505697, LCN10, PRG3, CASC15, FAM30A, SH2D4B, MERTK, QRSL1, HTRA3, LOC100505801, LOC100506409, LOC100507322,
DDN, CD19, TIFAB, NLRP3, LOC100506459, ATRNL1, KCNMB1, CORO2B, CFAP47, HSF5, ADAM33, CD101, ARID5A, ISM1, PRL, LOC100507049, CATSPERE, NRG3, IGLV1-40, CD84, RCSD1, SLAMF1, CTC1, NCF4, MYOM1,
XKR4, CD247, RAG1, VPREB3, LINC02693, LOC284551, TNFRSF13C, SERHL2, TCL6, TBC1D14, LOC728175, F13A1, VPREB1, LOC441179, SPPL2B, SYCP2L, NFKB1, CACNG4, CD22, IRX1, TENM4, TCERG1L, PCBP1-AS1, TERT, FLJ38379,
VWCE, NKD2, CFAP44, ZAP70, LRRC70, MDGA2, ALKAL2, ITIH4, GZMK, FPGS, ELK4, LOC653739, APBA1, FLT1, IGHM, YPEL1, SLC2A11, CCR7, KANK3, TMEM121, APBB1IP, RGMA, DYRK3, ZNF425, MEGF11,
LOC100507190, CEACAM21, CDK9, LOC100652912, OPALIN, LEF1, ACAD8, CLEC14A, ITGA9, SGSM3, PLEKHG4B, LOC440993, BACH2, TMEM131L, ERG, KCNK9, NIBAN3, GVINP1, TFEB, PARP15, VPS26B, LOC641365, LOC100506070, LRCH4, AUTS2,
WNT16, SORBS1, LOC100506972, LDLRAD4, ADGRF3, DOK3, SLC43A2, TSC22D4, MLIP, NSG1, GLT1D1, NSMCE1, TOP2B, LINC02909, FLT3, SLFNL1, GP5, UBQLNL, UBASH3B, ARL11, BRF1, SUN2, ITGA8, HCG22, GPR32,
PHACTR3, PITPNM2, IL12RB2, ARPC5, MAP3K1, MCF2, LOC100505547, SPTA1, IGLL1, TNFSF4, LOC100507278, GZMA, OTOR, FLRT1, SPX, POU2F1, IGLV2-14, LTK, STK38, RAG2, KCNJ12, FGF9, HPS4, TASL, MYBPH,
ARL9, DRAXIN, RCBTB1, CHST6, C1QTNF4, DLEU2, LRRC15, MIR600HG, S1PR4, LOC100507043, BANK1, TAFA1, SCARF1, SYNPO, CPXM1, LRFN2, CYP2C8, ZAN, RTN4RL1, KMO, AASS, SLC22A16, LOC100128751, LAT2, SP4,
ANKS1B, SPTLC3, EIPR1, TTC7A, TTF1, NTN1, LRRC3B, CLEC2D, TCL1A, ABHD12B, LOC100507254, DPYSL4, LOC100130458, HMHB1, KIF12, P2RY14, IGHV3-23, LOC730101, CCDC81, LOC641518, FGF16, IGHV3-72, IRAG2, BLK, ZNF417,
DCHS2, RRN3P3, SYNE3, NIN, IGHV3-7, ARPP21, PTCHD1, BLNK, LOC100130503, IGLV3-1, NIPSNAP3B, EGFEM1P, SNX29, CAPSL, DCANP1, MYT1L, NPY, EBF1, VIPR2, CD72, SPACDR, FBXW4P1, CD96, DNTT, LOC100506606
